Organism: Mus musculus
Source: miEAA, miRTarBase mature

microRNAs (1):
mmu-miR-425-5p

microRNA set: Paip2b
